Organism: Homo sapiens
Source: Human Phenotype Ontology gene annotations

Genes with this phenotype in their diseases (35):
- HESX1 (HESX homeobox 1): Hypothyroidism due to deficient transcription factors involved in pituitary development or function (ORPHA:226307, occasional)
- SUFU (SUFU negative regulator of hedgehog signaling): Meningioma (ORPHA:2495, frequent)
- OTX2 (orthodenticle homeobox 2): pituitary hormone deficiency, combined, 6 (OMIM:613986, 1/2)
- DMXL2 (Dmx like 2): Polyendocrine-polyneuropathy syndrome (ORPHA:453533, frequent)
- SMARCB1 (SWI/SNF related BAF chromatin remodeling complex subunit B1): Meningioma (ORPHA:2495, frequent)
- ROBO1 (roundabout guidance receptor 1): pituitary hormone deficiency, combined or isolated, 8 (OMIM:620303, 1/5)
- AKT1 (AKT serine/threonine kinase 1): Meningioma (ORPHA:2495, frequent)
- CYP19A1 (cytochrome P450 family 19 subfamily A member 1): Aromatase excess syndrome (ORPHA:178345, frequent)
- POU1F1 (POU class 1 homeobox 1): Hypothyroidism due to deficient transcription factors involved in pituitary development or function (ORPHA:226307, occasional)
- CPE (carboxypeptidase E): BDV syndrome (OMIM:619326, 1/2)
- TAC3 (tachykinin precursor 3): hypogonadotropic hypogonadism 10 with or without anosmia (OMIM:614839, 2/8)
- PROP1 (PROP paired-like homeobox 1): pituitary hormone deficiency, combined, 2 (OMIM:262600, 6/6); Hypothyroidism due to deficient transcription factors involved in pituitary development or function (ORPHA:226307, occasional)
- GLI2 (GLI family zinc finger 2): postaxial polydactyly-anterior pituitary anomalies-facial dysmorphism syndrome (OMIM:615849, 1/3)
- TERT (telomerase reverse transcriptase): Meningioma (ORPHA:2495, frequent)
- KISS1 (KiSS-1 metastasis suppressor): hypogonadotropic hypogonadism 13 with or without anosmia (OMIM:614842, 4/4)
- SEMA3A (semaphorin 3A): hypogonadotropic hypogonadism 16 with or without anosmia (OMIM:614897, 3/3)
- LHX4 (LIM homeobox 4): Hypothyroidism due to deficient transcription factors involved in pituitary development or function (ORPHA:226307, occasional)
- SMARCE1 (SWI/SNF related BAF chromatin remodeling complex subunit E1): Meningioma (ORPHA:2495, frequent)
- NHLH2 (nescient helix-loop-helix 2): hypogonadotropic hypogonadism 27 without anosmia (OMIM:619755, 1/1)
- TRAF7 (TNF receptor associated factor 7): Meningioma (ORPHA:2495, frequent)
- FEZF1 (FEZ family zinc finger 1): hypogonadotropic hypogonadism 22 with or without anosmia (OMIM:616030, 4/4)
- ZRSR2 (zinc finger CCCH-type, RNA binding motif and serine/arginine rich 2): orofaciodigital syndrome 21 (OMIM:301132, 2/7)
- PRDM13 (PR/SET domain 13): cerebellar dysfunction, impaired intellectual development, and hypogonadotropic hypogonadism (OMIM:619761, 3/3)
- FSHB: hypogonadotropic hypogonadism 24 without anosmia (OMIM:229070, 2/2)
- LHX3 (LIM homeobox 3): Hypothyroidism due to deficient transcription factors involved in pituitary development or function (ORPHA:226307, occasional)
- NF2 (NF2, moesin-ezrin-radixin like (MERLIN) tumor suppressor): Meningioma (ORPHA:2495, frequent)
- PIK3CA (phosphatidylinositol-4,5-bisphosphate 3-kinase catalytic subunit alpha): Meningioma (ORPHA:2495, frequent)
- PDGFB (platelet derived growth factor subunit B): Meningioma (ORPHA:2495, frequent)
- BAP1 (BRCA1 associated deubiquitinase 1): Meningioma (ORPHA:2495, frequent)
- ANOS1 (anosmin 1): hypogonadotropic hypogonadism 1 with or without anosmia (OMIM:308700, 20/20)
- KISS1R (KISS1 receptor): hypogonadotropic hypogonadism 8 with or without anosmia (OMIM:614837, 6/6)
- LGR4 (leucine rich repeat containing G protein-coupled receptor 4): delayed puberty, self-limited (OMIM:619613)
- MANF (mesencephalic astrocyte derived neurotrophic factor): diabetes, deafness, developmental delay, and short stature syndrome (OMIM:620651, 1/2)
- SMO (smoothened, frizzled class receptor): Meningioma (ORPHA:2495, frequent)
- PNPLA6 (patatin like domain 6, lysophospholipase): Boucher-Neuhauser syndrome (OMIM:215470, 1/1)

Phenotype: Decreased circulating follicle stimulating hormone concentration
A reduction of the circulating level of follicle-stimulating hormone (FSH).
Identifier: HP:0030341
Synonyms: Decreased circulating follicle stimulating hormone level
Parent terms: is a Decreased circulating gonadotropin concentration; is a Abnormal circulating follicle-stimulating hormone concentration
